Compound: AROTINOLOL
Species: Homo sapiens
Database: Probes & Drugs

Targets (6):
- ADRA1A (adrenoceptor alpha 1A): antagonist
- ADRA1B (adrenoceptor alpha 1B): antagonist
- ADRA1D (adrenoceptor alpha 1D): antagonist
- ADRB1 (adrenoceptor beta 1): antagonist; biochemical pActivity 9.74
- ADRB2 (adrenoceptor beta 2): antagonist; biochemical pActivity 9.26
- HTR1B (5-hydroxytryptamine receptor 1B): biochemical pActivity 7.97
